# kinetochore adaptor activity

Organism: Homo sapiens
Source: Gene Ontology annotations
Aspect: molecular function
Evidence codes: IBA biological aspect of ancestor; IDA direct assay

The binding activity of a protein that brings the kinetochore and another molecule into contact, permitting those molecules to function in a coordinated way.

Genes annotated directly (3):
- NDC80 (NDC80 kinetochore complex component): enables, IDA PMID:30409912
- ZW10 (zw10 kinetochore protein): enables, IBA
- MAD1L1 (mitotic arrest deficient 1 like 1): enables, IBA

Identifier: GO:0140483
Parent terms: is a protein-macromolecule adaptor activity
